Set: Polytene chromosome band
Species: Homo sapiens
Database: Enrichr library Jensen COMPARTMENTS
Set type: proteins located in a subcellular compartment
Resource: http://compartments.jensenlab.org/

Genes (11):
- APRT (adenine phosphoribosyltransferase)
- FSCN1 (fascin actin-bundling protein 1)
- H1-0 (H1.0 linker histone)
- HRAS (HRas proto-oncogene, GTPase)
- HSPA4 (heat shock protein family A (Hsp70) member 4)
- KIFBP (kinesin family binding protein)
- KRAS (KRas proto-oncogene, GTPase)
- RRM2 (ribonucleotide reductase regulatory subunit M2)
- SP140 (SP140 nuclear body protein)
- TWIST1 (twist family bHLH transcription factor 1)
- XDH (xanthine dehydrogenase)
